Organism: Xenopus laevis
Source: Alliance of Genome Resources disease annotations
Evidence codes: IEA electronic annotation

Associated genes (4):
- pgr.L (progesterone receptor L homeolog): implicated via orthology, IEA based on PGR (Hsa)
- prlr.L (prolactin receptor L homeolog): implicated via orthology, IEA based on PRLR (Hsa)
- pgr.S (progesterone receptor S homeolog): implicated via orthology, IEA based on PGR (Hsa)
- prlr.S (prolactin receptor S homeolog): implicated via orthology, IEA based on PRLR (Hsa)

Disease: hyperprolactinemia
An acquired metabolic disease that has material basis in the presence of abnormally-high levels of prolactin in the blood.
Identifier: DOID:12700
Synonyms: HPRL; Hyperprolactinaemia; hyperprolactinemias; Inappropriate Prolactin Secretion; Inappropriate Prolactin Secretion Syndrome; pregnancy-related A-G syndrome
Parent terms: is a acquired metabolic disease; is a hyperpituitarism
